Relations of Homo sapiens SPIN2A in MSigDB transcription factor motif sets, through Pathway Commons

SPIN2A has its expression controlled by FOXO4; LEF1; MYC; REPIN1.